Organism: Nakaseomyces glabratus CBS 138
Source: Gene Ontology annotations
Aspect: molecular function
Evidence codes: IEA electronic annotation

Genes annotated directly: enables, IEA (11):
- CAGL0F02607g
- CAGL0J02816g
- CAGL0J04048g
- ERG11 (sterol 14-demethylase)
- ERG25 (methylsterol monooxygenase)
- ERG3 (C-5 sterol desaturase)
- ERG5 (C-22 sterol desaturase)
- GLT1 (glutamate synthase (NADH))
- NFU1 (Nfu1p)
- SCS7 (fatty acid alpha-hydroxylase)
- SUR2 (sphingosine hydroxylase)

Further genes annotated to more specific terms (1):
YFH1

GO term: iron ion binding
Binding to an iron (Fe) ion.
Identifier: GO:0005506
Synonyms: iron binding
Parent terms: is a transition metal ion binding
Child terms with annotated genes: ferric iron binding (1)
